Slc49 family of flvcr-related transporters (SLC49)
Drosophila melanogaster, FlyBase gene groups

Identifier: FBgg0001656
Parent terms: subgroup of Transmembrane carrier proteins (SLC)

Members (1):
- HisT (Histamine transporter)
